# Hypoadrenalism

Organism: Homo sapiens
Source: Enrichr library Rare Diseases GeneRIF Gene Lists
Set type: genes associated with a disease
Resource: https://www.ncbi.nlm.nih.gov/gene/about-generif

Genes (153):
PRKAA1, PTS, NLRP1, CD226, MTRR, CD274, ABCA3, SAMD9, GAST, PCNA, CIITA, SIAE, MTR, IFIH1, TNFRSF1B, SH2B3, SCARB1, HSD11B2, PROP1, IL2, NNT, NR3C1, MAVS, CYP11B1, GH1,
HSD11B1, BCL6, HLA-B, FCGR2A, EDIL3, TCF7L2, GATA3, PCSK1, GNAS, ADM, CXCL10, SOD2, CRH, ACD, SUMO4, PTPN11, CYP17A1, DHFR, NLRP3, PIN1, BACH2, LY96, TLR3, DNASE1, S100B,
LACRT, FMR1, CBS, HLA-DQA1, FOXP3, ABCD3, POLG, AAAS, USP8, PTPN2, AGT, ABCD4, CHGA, IL2RA, KCNJ5, STAR, GPR174, REN, LIFR, CCR5, STAT4, CTNNB1, SOAT1, SERPINA6, SFTPB,
CDKN1C, GMPPA, CYP11B2, CLEC16A, MIR196A1, NFKB2, MRAP, NFATC1, CYP21A2, PEX1, F8, AVP, TBX19, IL7R, MC2R, CCR2, FCGR3A, TLR4, POMC, CD69, IL21, ABCC1, CHIT1, CTLA4, VDR,
CLEC2D, SNCA, HLA-DQB1, HLA-DRB1, PEX6, SRD5A2, ACSBG1, MMP1, ACOX1, MTHFR, PGM1, FKBP5, TNFRSF11B, ABCD1, POU1F1, HLA-A, TRAPPC11, NDC1, PRKAR1A, HSD3B2, ABCB1, EPO, AIRE, NR5A1, CYP11A1,
ABCD2, FCGR3B, TXNRD2, BDNF, PEX26, GK, ELOVL1, ATP7B, PDCD1, PTPN22, EIF2B2, POR, PEX19, ACSBG2, INS, FTH1, DDC, GPC3, MICA, HSD17B1, MCM4, XRCC1, SLC6A8, BCAP31, ERBB3,
NR0B1, CYP27B1, SGPL1
